Organism: Canis lupus familiaris
Source: Gene Ontology annotations
Aspect: biological process
Evidence codes: IBA biological aspect of ancestor; IEA electronic annotation; IMP mutant phenotype

Genes annotated directly (6):
- CCDC39 (coiled-coil domain 39 molecular ruler complex subunit): involved in, IMP PMID:21131972; IEA; IBA
- CCDC40 (coiled-coil domain 40 molecular ruler complex subunit): involved in, IBA; IEA
- DNAAF11 (dynein axonemal assembly factor 11): involved in, IEA
- LOC119868745 (oral-facial-digital syndrome 1 protein-like): involved in, IBA; IEA
- ODAD4 (outer dynein arm docking complex subunit 4): involved in, IEA
- OFD1 (OFD1 centriole and centriolar satellite protein): involved in, IEA

GO term: epithelial cilium movement involved in determination of left/right asymmetry
The movement of cilia of epithelial cells of the Left Right Organizer (LRO), also referred to as the node in mouse or the Kupffer's vesicle in zebrafish, resulting in the leftward fluid flow across the LRO and generation or transport of a signal which determines asymmetry in an organism's body plan with respect to the left and right halves.
Identifier: GO:0060287
Synonyms: cilium movement involved in determinationof L/R asymmetry
Parent terms: is a epithelial cilium movement involved in extracellular fluid movement; part of determination of left/right symmetry
